Phenotype: Broad distal phalanx of the toes
Species: Homo sapiens
Database: Human Phenotype Ontology gene annotations
Description: Increased width of the distal phalanx of toe of one or more toes.
Identifier: HP:0010186
Synonyms: Broad outermost bone of the toe; Wide outermost bone of the toe
Parent terms: is a Broad phalanx of the toes; is a Abnormal distal toe phalanx morphology
Child terms with annotated genes: Broad distal phalanx of the hallux (3)

Genes with this phenotype in their diseases (2):
- HS2ST1 (heparan sulfate 2-O-sulfotransferase 1): neurofacioskeletal syndrome with or without renal agenesis (OMIM:619194, 2/4)
- MED25 (mediator complex subunit 25): Basel-Vanagaite-Smirin-Yosef syndrome (ORPHA:464738, occasional)

Further genes annotated to more specific terms (3):
- FGFR1 (fibroblast growth factor receptor 1)
- FGFR2 (fibroblast growth factor receptor 2)
- HOXD13 (homeobox D13)
